ARID1A
Homo sapiens, miEAA, TransmiR Transcription factors precursor

microRNAs (11):
- hsa-let-7c
- hsa-mir-10396a
- hsa-mir-12136
- hsa-mir-1255b-2
- hsa-mir-125b-2
- hsa-mir-3137
- hsa-mir-3648-2
- hsa-mir-4422
- hsa-mir-615
- hsa-mir-634
- hsa-mir-99a
